Organism: Mus musculus
Source: Mouse Genome Informatics, Mammalian Phenotype annotations of single-gene genotypes

Genes whose perturbation gives this phenotype (79):
- Abcg5 (ATP binding cassette subfamily G member 5): Abcg5<trac>/Abcg5<trac> PMID:19846887
- Adtrp (androgen dependent TFPI regulating protein): Adtrp<tm1.1Clu>/Adtrp<tm1.1Clu> PMID:30571485
- Agbl4 (ATP/GTP binding protein-like 4): Agbl4<Tn(pb-Act-RFP)1.080115015-HRAZhu>/Agbl4<Tn(pb-Act-RFP)1.080115015-HRAZhu> PMID:25332286
- Ano6 (anoctamin 6): Ano6<tm1.2Lyj>/Ano6<tm1.2Lyj> PMID:23021219; Ano6<tm1Avor>/Ano6<tm1Avor> PMID:24974903
- Ap3b1 (adaptor-related protein complex 3, beta 1 subunit): Ap3b1<pe>/Ap3b1<pe> PMID:6696991; Ap3b1<tm1Sms>/Ap3b1<tm1Sms> PMID:11058094
- Ap3d1 (adaptor-related protein complex 3, delta 1 subunit): Ap3d1<mh>/Ap3d1<mh> PMID:1912584; Ap3d1<mh>/Ap3d1<mh> PMID:9585243
- Bloc1s4 (biogenesis of lysosomal organelles complex-1, subunit 4, cappuccino): Bloc1s4<cno>/Bloc1s4<cno> PMID:11110696
- Bloc1s5 (biogenesis of lysosomal organelles complex-1, subunit 5, muted): Bloc1s5<mu>/Bloc1s5<mu> PMID:1912584
- Bloc1s6 (biogenesis of lysosomal organelles complex-1, subunit 6, pallidin): Bloc1s6<pa>/Bloc1s6<pa> PMID:6696991
- Cd151 (CD151 antigen): Cd151<tm1Lka>/Cd151<tm1Lka> PMID:15199151
- Cd40lg (CD40 ligand): Cd40lg<tm1Imx>/? PMID:12871426
- Clic1 (chloride intracellular channel 1): Clic1<tm1.1Breit>/Clic1<tm1.1Breit> PMID:20049953
- Dock7 (dedicator of cytokinesis 7): Dock7<m>/Dock7<m> PMID:9475748
- Dtnbp1 (dystrobrevin binding protein 1): Dtnbp1<sdy>/Dtnbp1<sdy> PMID:1936982; Dtnbp1<sdy>/Dtnbp1<sdy>
- Entpd1 (ectonucleoside triphosphate diphosphohydrolase 1): Entpd1<tm1Rdr>/Entpd1<tm1Rdr> PMID:10470077
- F10 (coagulation factor X): F10<tm1Ccmt>/F10<tm1Ccmt> PMID:18036190
- F13a1 (coagulation factor XIII, A1 subunit): F13a1<tm1Gdi>/F13a1<tm1Gdi> PMID:12529747; F13a1<tm1Akic>/F13a1<tm1Akic> PMID:18224415
- F13b (coagulation factor XIII, beta subunit): F13b<tm1Akic>/F13b<tm1Akic> PMID:18224415
- F2 (coagulation factor II): F2<tm1Jld>/F2<tm1Sjd> PMID:18927430; F2<tm2Jld>/F2<+> PMID:21436072
- F2rl2 (coagulation factor II thrombin receptor like 2): F2rl2<tm1Cgh>/F2rl2<tm1Cgh> PMID:12384423
- F2rl3 (F2R like thrombin or trypsin receptor 3): F2rl3<tm1.1Cgh>/F2rl3<tm1.1Cgh> PMID:12384423
- F9 (coagulation factor IX): F9<tm1Ver>/F9<tm1Ver> PMID:9326649; F9<tm2(F9)Dws>/F9<tm2(F9)Dws> PMID:15178576; F9<tm1Emg>/Y PMID:9639513; 4 more
- Fads2 (fatty acid desaturase 2): Fads2<tm1Wst>/Fads2<tm1Wst> PMID:19172737
- Fermt3 (fermitin family member 3): Fermt3<tm1Ref>/Fermt3<tm1Ref> PMID:18278053; Fermt3<tm1.1Efp>/Fermt3<tm1.1Efp> PMID:24969775
- Fgg (fibrinogen gamma chain): Fgg<tm1Jld>/Fgg<tm1Jld> PMID:8918453
- Galnt1 (polypeptide N-acetylgalactosaminyltransferase 1): Galnt1<tm1.1Jxm>/Galnt1<tm1.1Jxm> PMID:17923703
- Gnaq (guanine nucleotide binding protein, alpha q polypeptide): Gnaq<tm1Soff>/Gnaq<tm1Soff> PMID:9296496
- Gp1ba (glycoprotein 1b, alpha polypeptide): Gp1ba<tm1Ware>/Gp1ba<tm1Ware> PMID:10706630
- Gp1bb (glycoprotein Ib, beta polypeptide): Gp1bb<tm1Ware>/Gp1bb<tm1Ware> PMID:15213102; Gp1bb<tm1Frla>/Gp1bb<tm1Frla> PMID:17095718; Gp1bb<tm2Frla>/Gp1bb<tm2Frla> PMID:17095718
- Gp6 (glycoprotein 6 platelet): Gp6<tm1Beni>/Gp6<tm1Beni> PMID:23448972
- Gsn (gelsolin): Gsn<tm1Djk>/Gsn<tm1Djk> PMID:7720072
- Hps1 (HPS1, biogenesis of lysosomal organelles complex 3 subunit 1): Hps1<ep>/Hps1<ep> PMID:6696991
- Hps3 (HPS3, biogenesis of lysosomal organelles complex 2 subunit 1): Hps3<coa-6J>/Hps3<coa-6J>; Hps3<coa>/Hps3<coa> PMID:3408670
- Hps4 (HPS4, biogenesis of lysosomal organelles complex 3 subunit 2): Hps4<le>/Hps4<le> PMID:6696991
- Hps5 (HPS5, biogenesis of lysosomal organelles complex 2 subunit 2): Hps5<ru2-mr>/Hps5<ru2-mr> PMID:6696991
- Inpp5d (inositol polyphosphate-5-phosphatase D): Inpp5d<tm1Dmt>/Inpp5d<tm1Dmt> PMID:17347685
- Itga2b (integrin alpha 2b): Itga2b<tm1Tlr>/Itga2b<tm1Tlr> PMID:10942384
- Itgb3 (integrin beta 3): Itgb3<tm1Hyn>/Itgb3<tm1Hyn> PMID:9916135; Itgb3<tm1Mgin>/Itgb3<tm1Mgin> PMID:17627302; Itgb3<tm2Mgin>/Itgb3<tm2Mgin> PMID:17627302; 1 more
- Kit (Kit proto-oncogene receptor tyrosine kinase): Kit<W-v>/Kit<W-v> PMID:6696991
- Lnpk (lunapark, ER junction formation factor): Lnpk<Ul>/Lnpk<+> PMID:8835524
- Ly6a (lymphocyte antigen 6 family member A): Ly6a<tm1Pmf>/Ly6a<tm1Pmf> PMID:12393491
- Lyst (lysosomal trafficking regulator): Lyst<bg-J>/Lyst<bg-J> PMID:6696991
- Mfap2 (microfibrillar-associated protein 2): Mfap2<tm1Mech>/Mfap2<tm1Mech> PMID:18281502
- Mgat4b (mannoside acetylglucosaminyltransferase 4, isoenzyme B): Mgat4b<tm1.1Jxm>/Mgat4b<tm1.1Jxm> PMID:20015870
- Mink1 (misshapen-like kinase 1 (zebrafish)): Mink1<tm1.2Lgrl>/Mink1<tm1.2Lgrl> PMID:26598717
- Mpig6b (megakaryocyte and platelet inhibitory receptor G6b): Mpig6b<tm1.1Arte>/Mpig6b<tm1.1Arte> PMID:23112346
- Mpl (Mpl proto-oncogene, thrombopoietin receptor): Mpl<hlb219>/Mpl<hlb219> PMID:19059699
- Myh9 (myosin, heavy polypeptide 9, non-muscle): Myh9<tm1.1Mjk>/Myh9<+> PMID:21908426; Myh9<tm1.1Mjk>/Myh9<tm1.1Mjk> PMID:21908426; Myh9<tm7.1Rsad>/Myh9<+> PMID:21908426; 2 more
- Nbeal2 (neurobeachin-like 2): Nbeal2<tm1Lex>/Nbeal2<tm1Lex> PMID:23863626
- P2ry1 (purinergic receptor P2Y, G-protein coupled 1): P2ry1<tm1Gac>/P2ry1<tm1Gac> PMID:10606627; P2ry1<tm1Bhk>/P2ry1<tm1Bhk> PMID:10502826
- P2ry12 (purinergic receptor P2Y, G-protein coupled 12): P2ry12<tm1Pcon>/P2ry12<tm1Pcon> PMID:12897207; P2ry12<tm1Cjf>/P2ry12<tm1Cjf> PMID:11413167
- Papss2 (3'-phosphoadenosine 5'-phosphosulfate synthase 2): Papss2<bm>/Papss2<bm> PMID:8835524
- Ptgs1 (prostaglandin-endoperoxide synthase 1): Ptgs1<tm1Fun>/Ptgs1<tm1Fun> PMID:15776109
- Pttg1 (pituitary tumor-transforming gene 1): Pttg1<tm1Sme>/Pttg1<tm1Sme> PMID:11682618
- Rab27a (RAB27A, member RAS oncogene family): Rab27a<ash>/Rab27a<ash> PMID:10859366; Rab27a<ash>/Rab27a<ash> PMID:12070017
- Rabggta (Rab geranylgeranyl transferase, a subunit): Rabggta<gm>/Rabggta<gm> PMID:8490171
- Ranbp10 (RAN binding protein 10): Ranbp10<Gt(RRZ226)Byg>/Ranbp10<Gt(RRZ226)Byg> PMID:19801445
- Rap1b (RAS related protein 1b): Rap1b<tm1Gwht>/Rap1b<tm1Gwht> PMID:15696195
- Rasgrp2 (RAS, guanyl releasing protein 2): Rasgrp2<tm1Amg>/Rasgrp2<tm1Amg> PMID:15334074
- Scube1 (signal peptide, CUB domain, EGF-like 1): Scube1<tm2.1Rbya>/Scube1<tm2.1Rbya> PMID:24833801
- Selp (selectin, platelet): Selp<tm1Hyn>/Selp<tm1Hyn> PMID:8608210
- Selplg (selectin, platelet (p-selectin) ligand): Selplg<tm1Rpmc>/Selplg<tm1Rpmc> PMID:18550846; Selplg<tm2Rpmc>/Selplg<tm2Rpmc> PMID:18550846
- Slc7a11 (solute carrier family 7 (cationic amino acid transporter, y+ system), member 11): Slc7a11<sut>/Slc7a11<sut> PMID:8699821
- St3gal2 (ST3 beta-galactoside alpha-2,3-sialyltransferase 2): St3gal2<tm1Jxm>/St3gal2<tm1Jxm> PMID:23118208
- St3gal4 (ST3 beta-galactoside alpha-2,3-sialyltransferase 4): St3gal4<tm1.1Jxm>/St3gal4<tm1.1Jxm> PMID:18488037
- Stim1 (stromal interaction molecule 1): Stim1<Sax>/Stim1<+> PMID:17965774; Stim1<tm1.1Pg>/Stim1<+> PMID:31666234; Stim1<tm3Ics>/Stim1<+> PMID:30576443
- Tbxa2r (thromboxane A2 receptor): Tbxa2r<tm1Cof>/Tbxa2r<tm1Cof> PMID:9835625
- Tbxas1 (thromboxane A synthase 1, platelet): Tbxas1<tm1Swl>/Tbxas1<tm1Swl> PMID:15010374; Tbxas1<tm1Swl>/Tbxas1<+> PMID:15010374
- Thbs2 (thrombospondin 2): Thbs2<tm1Bst>/Thbs2<tm1Bst> PMID:9442117
- Thop1 (thimet oligopeptidase 1): Thop1<Gt(CSG163)Byg>/Thop1<Gt(CSG163)Byg> PMID:31431000
- Tmem163 (transmembrane protein 163): Tmem163<em1Lwbch>/Tmem163<em1Lwbch> PMID:33513603
- Treml1 (triggering receptor expressed on myeloid cells-like 1): Treml1<tm1Mcvic>/Treml1<tm1Mcvic> PMID:19436112
- Tubb1 (tubulin, beta 1 class VI): Tubb1<tm1Shiv>/Tubb1<tm1Shiv> PMID:11369202
- Txnip (thioredoxin interacting protein): Txnip<tm1Jjy>/Txnip<tm1Jjy> PMID:16254043
- Tyrp1 (tyrosinase-related protein 1): Tyrp1<B-lt>/Tyrp1<B-lt> PMID:6696991
- Unc13d (unc-13 homolog D): Unc13d<tm1(KOMP)Vlcg>/Unc13d<tm1(KOMP)Vlcg> PMID:23659589
- Vps33a (VPS33A CORVET/HOPS core subunit): Vps33a<bf>/Vps33a<bf> PMID:6696991
- Vwf (Von Willebrand factor): Vwf<tm1Wgr>/Vwf<tm1Wgr> PMID:9689113; Vwf<tm1.1Diac>/Vwf<tm1.1Diac> PMID:18084279; Vwf<tm2.1Diac>/Vwf<tm2.1Diac> PMID:25293780; 5 more
- Wdr1 (WD repeat domain 1): Wdr1<rede>/Wdr1<rede> PMID:17515402

Further genes annotated to more specific terms (10):
Kng1 F12 Stxbp5l Yod1 F7 Emilin1 Bmal1 Klkb1 Mgat2 F11

Phenotype: increased bleeding time
greater than the normal duration of blood flow after skin puncture; indicative of platelet and capillary function
Identifier: MP:0005606
Parent terms: is a abnormal blood coagulation
Child terms with annotated genes: increased prothrombin time (3); increased partial thromboplastin time (13)
